Gene set: PMC9204256-Table 2.Xlsx-Down-Regulated Genes And Negati-Elements
Species: Homo sapiens
Database: Enrichr library Rummagene signatures
Study: PMC9204256
Set type: gene sets mined from supplementary tables of open-access papers
Resource: https://rummagene.com/

Labelled down (667):
KLRD1, RGS2, SLC17A7, SOX9, DCAF12L1, SNAI2, CCN1, HSPA1B, ANLN, BHLHE40, CH25H, NUCB2, PCK1, SLC28A2, LGR6, LRCOL1, H2BC5, BEGAIN, DDX12P, IL18RAP, PDPN, DDX11, BIRC7, ATP1B2, H4C8,
ERRFI1, MUC15, COL6A2, LDHAL6B, ATP12A, MYL11, CXXC4, E2F2, CD300LG, ARC, OXT, PRSS50, ACAN, CTXND1, MFSD2B, OSR2, KRTAP5-2, HRG, TRIM58, AKR1B15, TMC3, UNC80, NUTM2D, DUSP8, ZFP36,
H3C13, CYP4F12, PLIN4, TRIM46, GLP1R, HMGA2, HBB, DUOX2, SEBOX, TEF, CGREF1, SLC38A3, GPBAR1, NYAP1, AGXT, H1-3, RPL39L, IGSF1, OLFML3, NUTM2F, MNDA, CD207, CCL3L3, GTSE1, GRIK1,
TAS2R45, FAM135B, SPARCL1, PLN, ICOS, S100A8, FPR1, LTK, CYP4A11, TMEM132E, CYP2E1, PTPRQ, IL17D, CYP26B1, RNF17, DEPDC7, LPL, H4C12, TCL1A, TAS2R33, CCL20, GGTLC2, SIGLEC16, LAMP3, SYCP2,
DLEC1, ARHGAP33, OSM, EGR1, SLC25A47, H1-5, FABP4, KLHDC7A, PROZ, IRX6, NUTM2E, CLSPN, ATF6B, NRXN1, FFAR2, PER3, PHLDA2, IQGAP3, CYP3A5, PTHLH, TRIM29, SPP1, PFN3, PROK2, H4C15,
TMEM255A, CCL11, CFTR, IL5RA, ECRG4, CYP4F2, APOC3, PLPP2, TMEM63C, HABP2, BTG2, TAS2R30, TNNT1, NMRK2, CASQ1, RCOR2, ZFP36L1, GGT3P, CCL3L1, FOSL2, OTUB2, CCL4L1, JAKMIP1, STAB2, IGFBPL1,
GPR179, CCL4, CLIC3, ZNF683, CYP8B1, VTCN1, MS4A2, CLEC1A, B3GAT1, POLR2J3, FGF5, H4C3, KLF6, DTL, COL6A5, CD69, GSTM5, GZMB, CYP3A43, SIGLEC14, FOLR2, TMEM92, MOCOS, PLEKHG6, ZPLD1,
MKI67, SOAT2, PRRC2A, MS4A14, FOXF1, RYR2, EGR3, AKR1B10, ZC3H12A, FOSB, FCGR3B, PAQR4, TRPV5, CSF3R, GSTM1, BCL3, SIGLEC11, APOBR, TNFSF10, GGTLC3, CNTNAP2, TAFA5, RETN, NWD2, CLEC12A,
SNAP25, CIDEC, ELF3, KRTAP5-10, ACTA1, LEP, CCL3, SLPI, TUBB4A, DOC2A, ADIPOQ, DDX11L8, MRO, ZNG1B, CNNM1, APOH, IGFN1, MROH2B, GYS2, CXCL2, CBARP, SCN4B, E2F8, HBE1, TUBB,
ACTG2, SCML4, AGTR2, ESF1, ADAMTS19, TOP2A, NR0B2, TRIP13, GLB1L3, GPR162, ZNG1E, MUC19, ADH1B, IL13RA2, KLF2, CXCR2, NOTUM, CCL17, GC, TAS2R20, TMC1, HCAR1, H4C2, CYP4F11, ALOX15,
MB, ANGPT4, CFAP45, ADAMTS4, AGT, CRHR2, LSMEM1, RPL3L, H4C4, NFKBID, HMX2, SV2B, KLK1, CSNK2B, CALCA, ZNF711, TROAP, IFI44L, S100A9, EGR2, PRIMA1, PTX3, CPNE6, H4C5, TAS2R50,
PRELID1, GPR3, KIF19, TIMP4, PILRB, PLIN1, PYY3, NUDT10, ECEL1, FAT3, DLEU7, SOCS3, H3C2, ADGRD1, PLAUR, GADD45B, CSRNP1, HES2, PTCHD1, NRARP, COL22A1, PADI4, ARID4A, CXCL3, TMEM217B,
LRRC9, MUC3B, TRIM67, CCL19, MUC1, IER2, PPBP, CACNA2D4, SLC16A13, CNTFR, EPHB3, NKAIN4, PRF1, APOB, LMOD3, CRLF1, TMEM217, RAC3, PRRX1, SEMA3A, KCNK5, GINS2, H4C11, ZNG1C, PRDM1,
H4C16, HES1, ABRA, ADAMDEC1, BMAL1, CR2, RAB26, MEPE, PSAPL1, ADH1A, SFTPB, TAS2R46, MEOX1, KRTAP5-7, MROH5, LGALS12, CHRNB2, CPT1B, KLHL40, LFNG, PNLDC1, S1PR5, FCN1, H2AC8, ZNG1F,
CYP4A22, KIAA1755, GPR15, S1PR3, LDHAL6A, GPAT3, NPAS2, GGT1, NKPD1, GPANK1, SLC4A10, CLMP, SAA1, SCARA5, NUDT11, S100A4, TTC24, CCN5, TAS2R19, TNNT3, HMGN5, SORCS1, TRARG1, CLDN11, RGS16,
EDN2, SLC2A3, HEATR9, CCL4L2, UNC13C, SMOC1, SLN, H4C13, H3C15, PDK4, APOLD1, MGAM2, H2AC4, TSPAN11, JUN, NFKBIZ, E2F7, H4C6, ZBBX, RELN, CKM, PTGER1, G0S2, CCL13, TRDN,
PKP3, RNF183, BUB1, GDF15, JUND, NR4A2, GJA1, RDH12, CCN2, MMP9, PTPRH, PPP1R27, IL1B, GAL3ST2, F2RL3, PYY, RHOB, CCL18, PIM3, TNFSF9, CCL8, NOMO2, PYHIN1, KRTAP5-4, CDC20B,
MYLK2, IFIT1, LYNX1, NPTX1, MT1X, RNF212B, GGT2P, ETV4, IL6, ASPM, H4C1, H3C14, NR4A3, SLC7A10, SLC10A1, RASGRF1, FGA, CHI3L1, FOLR3, PKMYT1, TREX2, ABCA12, GSTT1, GUCY1A2, HFE,
NUTM2B, SYT16, SERPINE1, REN, NCAM1, CCDC68, CYP4F3, FBXO40, PTGS2, SRRM4, CXCL1, POU2F3, HLA-DOA, MYO1H, TMEM238L, GREB1L, MYH7, DDX43, AKR1B1, F12, MAFF, C5AR1, JUNB, KCNC3, FMN2,
MESP1, ACE, CXCL10, PER1, ZNF880, MNS1, INHBB, TAS2R43, TAS2R31, SLCO5A1, SLC1A7, KLF4, CIDEA, GABRA5, GGTLC1, BEST1, HAPLN4, WNT11, IGFBP1, CYP2C9, AIFM3, FCGR3A, MYBPC2, FMO2, CISH,
KCNH8, KRT222, HLA-DMA, FCN2, CREB3L3, UNC5A, ADORA3, DCAF12L2, GPR153, ADGRL4, TXLNB, AHSP, ZFP92, XIRP2, MELTF, TPX2, RASD1, CA8, KRTAP5-8, CYP2C18, TMEM179, MS4A10, INKA1, FOS, CDH19,
CLU, CCR2, TFPI, DCXR, MFAP2, LRRC55, PRPH2, VMP1, CFD, UFSP1, H4C9, KLHL4, G6PC1, ATF3, EMILIN3, RASA4, MUC3A, RGS1, PPP1R14D, ADH1C, DUSP5, SMTNL1, ESM1, CTLA4, KCNK10,
NUTM2G, BCHE, WNT9B, PDE4B, CD22, FUT7, FLT3, SLC7A14, RBM24, SAA2, OLR1, GZMH, SIAH3, TSKU, POSTN, CHRNA4, CHGB, HBEGF, FBLN1, FCRLB, PDE10A, CYTIP, DLL4, CCL2, LRRC4C,
SLC17A2, CALML3, SULT2B1, ITPRIPL1, KIF20A, FOXI2, NYX, DUSP2, SLC2A14, NR4A1, CYP2S1, NOMO3, H4C14, PLA2G2D, LYNX1-SLURP2, RASA4B, POLR2J, ZNG1A, TMOD4, TREM2, RASD2, TREM1, GEM, PPP1R15A, HMGCS2,
CENPF, PRR36, RIMS2, LIPC, ASPNAT, HBD, CXCR1, SIGLEC10, SLITRK2, MMP1, PI15, RERGL, LIF, RHOD, POLR2J2, BIRC3, DUSP1, LRRC18, MYL2, GPR174, ADCYAP1, CCL21, UBD, CHRNA10, KLF10,
NANOS1, HFM1, IFIT1B, NUTM2A, PAMR1, QRFPR, ABHD14A, LVRN, CXCR4, SIGLEC5, FBXO2, CD70, GPR20, CLEC4E, TAS2R36, RDH8, GFI1B, BCL2A1, TREH, CTSG, RAD9B, CHODL, FAIM2, SELE, FLG2,
H1-1, MYBPC1, MT2A, FGB, DYNLT4, PTGIS, GPC5, IL1RN, MSLN, NCMAP, CYP2C19, FOXS1, EPHA6, FSD2, NOMO1, CD300LB, MTNR1A
